Organism: Gallus gallus
Source: Gene Ontology annotations
Aspect: biological process
Evidence codes: IEA electronic annotation

Genes annotated directly (1):
- ZC3H12A (zinc finger CCCH-type containing 12A): involved in, IEA

Further genes annotated to more specific terms (191):
NCKAP1L, LOC101751912, LOC107049158, SIVA1, NFKB1, CD14, A0A8V0YZA1, CGAS, NFATC2, LOC415616, LOC100857817, BCAR1, PTPRC, GATA3, CCDC92, TXK, CMKLR1, LRRC19, PRKCB, YLEC50, LOC121106949, ALPK1, BECN1, IFIH1, BTNL15A,
TLR4, A0A8V0YZP4, PRKCE, BTNL13, OTU, TIRAP, TNIP3, NFKBIZ, RELA, CD28, C3AR1, LOC121110775, ABL1, A0A8V0XJ34, LOC427665, WNK1, NOS2, MAPKAPK2, LOC121113327, MAPKAPK3, A0A8V0XS33, SYK, CD8A, LOC107053306, TEC,
BTK, CD79B, ITK, BG3, YLEC46, LAT2, YLEC44, GRB2, HSPD1, A0A8V0Z212, TLR2A, IRF5, LOC107049168, LOC101748987, YLEC62, TNIP2, FYN, LOC124416945, DHX58, A0A8V0XA14, DENND1B, TLR16, A0A8V0X6W0, TRAF6, VTCN1,
EIF2B3, TLR3, RC3H1, EIF2B5, BCL2, A0A8V0YZS7, MOG, SH2D6, PRAM1, TLR21, BLEC1, A0A8V0YZ20, MYD88, PTPN22, A0A8V0XCU2, CD3E, IRF7, A0A8V0Z7M0, ZAP70, YLEC53, A0A8V0XE51, TMEM173, RGCC, BG8, GPLD1,
IRAK4, BLEC3, A0A8V0XYT6, LOC121106473, A0A8V0X4T0, RNF34, BGV, A0A8V0YTA4, A0A8V0Z0Z1, RC3H2, BTNL14, ICOSLG, C1orf106, TICAM1, YWHAE, RNF144A, BG5, TRIL, PLEKHA1, PIK3AP1, A0A8V0Z6S0, PDE4B, RPS6KA3, KLHL6, YLEC12,
LOC121113234, MYO1G, BG1, LOC121113331, TLR5, EIF2B4, LOC121110778, LOC121106480, TRAF3IP3, LOC107053324, IRAK2, A0A8V0YZX2, THEMIS, S100A14, RAB11FIP2, INFG, TNFRSF21, NOD1, A0A8V0X6J6, TLR17, BIRC8, SLC39A6, VAV3, CD38, TLR15,
YLEC8, C5AR1, DDX41, A0A8V1A2V7, RFTN1, FYB2, A0A8V0Z0H2, THY1, A0A8V0XU73, BMX, HHLA2, KHDRBS1, SH2B1, A0A8V0X6W5, FYB1, A0A8V0YZN7, A0A8V0YZX3, LCK, TRIM25, UNC93B1, IPO5, EIF2B1, CHUK, A0A8V0X4K5, A0A3Q3ASC7,
LOC121113232, LY96, RIPK2, A0A8V0YKA4, LOC124417056, SKAP1, NR4A3, LOC121113333, TLR2B, PDE4D, CD247, PHB2, PCASP1, LOC101747821, EIF2B2, CD276

GO term: immune response-activating signaling pathway
The series of molecular signals generated by a ligand binding to its receptor that lead to the activation or perpetuation of an immune response.
Identifier: GO:0002757
Synonyms: immune response-activating signal transduction
Parent terms: is a activation of immune response; is a immune response-regulating signaling pathway
Child terms with annotated genes: immune response-activating cell surface receptor signaling pathway (153); innate immune response-activating signaling pathway (56)
